Organism: Homo sapiens
Source: Harmonizome dataset InterPro Predicted Protein Domain Annotations
Set type: protein domain
Association: protein-protein domain associations by sequence similarity to domain signatures
Measurement: association by computational motif search

Genes (174):
RASEF, S100A6, GUCA1A, PPP2R3C, SRI, ACTN1, KCNIP4, PLCH2, FKBP7, CAPN8, CABP4, MYL7, HRNR, MYL5, EHD2, PLCD3, NCALD, CAPN14, NKD1, EHD4, MCFD2, CAPS, RASGRP1, CHP2, PLCH1,
GUCA1C, TESC, S100A7, KCNIP1, CAPSL, DNAH7, CAPNS1, LCP1, S100A1, NECAB2, SDF4, PPEF1, GCA, SLC25A23, SPARCL1, S100A5, CIB3, USP32, S100A7A, ACTN4, DUOX2, CALB2, DST, CAPN2, EFHB,
NCS1, ITSN1, EFCAB3, RHOT1, EFCAB5, EHD1, EFCAB6, PLS3, MACF1, ITSN2, HPCA, CALN1, RPTN, MYL12A, S100A8, TCHH, SMOC1, DGKG, PLS1, SPTAN1, REPS1, CETN1, CALML5, KCNIP3, HPCAL4,
MYL11, EPS15L1, NUCB2, SLC25A12, EFCAB11, RCN2, NECAB3, RHOT2, FSTL5, CETN3, CABP7, EFCAB7, MYL2, KCNIP2, CETN2, CLXN, TNNC2, FSTL4, FKBP10, DGKA, EPS15, PVALB, S100B, LPCAT2, CABP2,
MYL9, NUCB1, GNPTAB, GPD2, CRNN, NINL, PDCD6, CALM1, CGREF1, NECAB1, PLCG1, PPP3R2, EHD3, PLCD4, MYL10, VSNL1, PPP3R1, SMOC2, CIB4, CAPN9, MICU3, RCVRN, GUCA1B, HPCAL1, RCN1,
PRKCSH, RASGRP3, CAPN12, S100A9, CIB1, CIB2, CALU, CABP5, SCGN, TNNC1, FKBP9, REPS2, SLC25A24, MICU1, RCN3, S100A2, CAPN1, LOC102725016, ANKRD42, LETM1, RASGRP2, DGKB, SPATA21, S100A11, PEF1,
FLG2, CABP1, S100A4, CALML3, CAPN11, CALB1, OCM2, SPARC, PPEF2, CAPN3, CRACR2A, P4HTM, DUOX1, PPP2R3A, FKBP14, CALML6, S100A16, NOX5, FLG, S100G, MYL12B, S100Z, OCM, PLCD1

Gene list: EF-Hand 1, calcium-binding site
Link: https://www.ebi.ac.uk/interpro/entry/IPR018247
